Disease: Carcinoma, Lewis Lung
Species: Homo sapiens
Database: DisGeNET, all sources
UMLS: C0243038
Class: Neoplastic Process; Experimental Model of Disease

Score 0.3 or more (2):
- LECT2 (leukocyte cell derived chemotaxin 2)
- TXNRD1 (thioredoxin reductase 1)

Score below 0.1, mostly text-mined (186):
COL18A1, PTGS2, TSPO, CHRM3, EGFR, IL6, CD274, CSF2, HIF1A, LGALS1, SERPINF1, CCL2, TLR4, DDX53, MAPK14, TIMM8A, ATN1, DUSP3, FLT1, GLB1, IFNG, IL2, IL17A, KDR, MT-CO2,
PECAM1, PGF, STAT3, TGFB1, TNF, VEGFA, BABAM2, DLL4, PNPLA2, RTN4R, MTCO2P12, ACAT1, ACTB, ADM, PARP1, AGTR2, ALCAM, BGLAP, BRAF, VPS51, CASP3, CD9, CD40LG, CEBPB, CCR6,
COL4A3, COL11A2, CRK, VCAN, DCK, DNASE1, DPP4, DPYSL3, EPAS1, ERBB2, ERN1, EXTL3, F2, FGF2, FGFR1, FGFR2, FLT3, FN1, MTOR, MSTN, GFAP, GJA1, GTF2H1, H1-0, HGF,
HSPD1, NDST1, IL1B, IL4, CXCL8, CXCR1, CXCR2, IL10, IL15, IL15RA, TNFRSF9, IL18, IDO1, ITGA5, CD82, KRT19, LDLR, MDM4, MET, CXCL9, MMP2, MMP9, MMP12, ABCC1, MSH3,
MYD88, PAX7, PCNA, PF4, POMC, PON1, POU5F1, MAPK1, MAPK3, PRTN3, PSMD4, PTGER3, PTGIS, RNASE1, RNPEP, RPS10, CCL20, SDC2, SOAT1, TCF7L2, ZEB1, TERT, TGFA, THBS1, XBP1,
XPA, AIMP2, MLRL, GPR65, CCN4, SQSTM1, ANGPTL1, IL33R, AIMP1, GRAP2, ADAMTS1, PRDX6, MVP, NOD1, AHSA1, KHDRBS1, DLL3, NFAT5, HPSE, FGL2, PPARGC1A, WDHD1, VASH1, UBR2, SIRT1,
SMUG1, NUP62, EML2, RNF19A, SYF2, POLDIP2, CD209, DESI2, DCTN4, TLR7, CHST15, ANGPT4, IL17D, ROBO4, MYDGF, SPHK2, ANO2, RHOJ, NOD2, FSD1, BIRC7, ELMO3, FSD1L, UCN3, FBXO32,
LRG1, CIMIP1, AMOT, EML5, IDO2, IL27, MIR126, MIR342, POU5F1P3, POU5F1P4, LINC01672
